Gene list: calcium ion transport
Species: Homo sapiens
Database: Harmonizome dataset GO Biological Process Annotations 2015
Description: The directed movement of calcium (Ca) ions into, out of or within a cell, or between cells, by means of some agent such as a transporter or pore. (Gene Ontology, GO_0006816)
Link: http://amigo.geneontology.org/amigo/term/GO:0006816
Set type: biological process

Genes (212):
ADRA1A, ANK2, ANXA6, ASIC1, ATP2A1, ATP2A2, ATP2A3, ATP2B1, ATP2B2, ATP2B3, ATP2B4, ATP2C1, ATP2C2, BHLHA15, BSPRY, CACFD1, CACHD1, CACNA1A, CACNA1B, CACNA1C, CACNA1D, CACNA1E, CACNA1F, CACNA1G, CACNA1H,
CACNA1I, CACNA1S, CACNA2D1, CACNA2D2, CACNA2D3, CACNA2D4, CACNB1, CACNB2, CACNB3, CACNB4, CACNG1, CACNG2, CACNG3, CACNG4, CACNG5, CACNG6, CACNG7, CACNG8, CALCRL, CALHM1, CAMK2A, CAMK2B, CAMK2G, CATSPER1, CATSPER2,
CATSPER3, CATSPER4, CAV1, CCL19, CCL21, CCL3, CCL5, CCL8, CCN2, CCR1, CCR5, CCR7, CDH23, CHERP, CHRNA10, CHRNA4, CHRNA9, CHRNB2, CLCA1, CORO1A, CRACR2A, CRACR2B, CSN2, CUL5, CYP27B1,
CYSLTR1, DDIT3, DRD2, ERO1A, F2R, FGF2, FKBP1A, FKBP1B, FYN, GAS6, GJA4, GPM6A, GRIN1, GRIN2A, GRIN2B, GRIN3A, GRIN3B, GRM7, HTR2A, HTR2B, HTR2C, IBTK, IL1RAPL1, ITGAV, ITPR1,
ITPR2, ITPR3, JPH1, JPH2, JPH3, JPH4, KCNN4, LCK, LOXHD1, MCOLN1, MCOLN2, MCOLN3, MCU, MCUB, MCUR1, MICU1, MICU2, MS4A12, MYB, NALCN, NCS1, NFATC1, NMUR1, NMUR2, NOL3,
NPY, OPRM1, ORAI1, ORAI3, P2RX1, P2RX4, P2RX7, P2RY12, PANX1, PDE2A, PKD1, PKD1L1, PKD1L3, PKD2, PKD2L1, PKD2L2, PKDREJ, PLCG2, PLCZ1, PLN, PPP3CA, PRKCB, PRKCE, PSEN1, PSEN2,
PTPRC, RAMP1, RAMP2, RAMP3, RASA3, RYR1, RYR2, RYR3, SARAF, SELENOK, SLC24A1, SLC24A2, SLC24A3, SLC24A4, SLC24A5, SLC25A25, SLC3A2, SLC8A1, SLC8A2, SLC8A3, SLC8B1, SLN, SMDT1, SRI, STIM1,
STIM2, STOML2, TMC1, TMC2, TMEM165, TMEM266, TMEM37, TPCN1, TPCN2, TPT1, TRDN, TRPA1, TRPC1, TRPC3, TRPC4, TRPC4AP, TRPC5, TRPC6, TRPC7, TRPM1, TRPM2, TRPM3, TRPM4, TRPM5, TRPM6,
TRPM7, TRPM8, TRPV1, TRPV2, TRPV3, TRPV4, TRPV5, TRPV6, VDR, XCL1, XCR1, ZP3
